Transcription factor: RHOXF2 (Rhox homeobox family member 2)
Species: Homo sapiens
Database: ChEA3 tissue library, heart
Content: genes co-expressed with the factor in samples of this tissue

Co-expressed genes (300):
PPIAL4D, RP1-179P9.3, UGT2A1, MTND3P22, NKAIN2, AC002543.2, AC114755.7, UPF3AP2, DDX50P1, FKBP9P1, TLR7, C2orf81, ZNF491, GOLGA8Q, GPR83, TPM4P1, RP11-149F8.3, HPCA, RP11-367E12.4, RP11-356M20.2, KMO, RPL23AP57, C5orf63, TTC22, RP11-179A10.2,
HMGN1P38, FAM133DP, CENATAC, RP1-296G17.3, NACA4P, ERN2, RP11-718B12.5, SLC30A8, RPL23AP31, RP11-290O12.1, RPL13AP17, B3GAT2, PDZD7, GS1-309P15.4, CCDC74BP1, RP11-312J18.5, RP11-350G24.2, SYCP3, SH2D7, RP11-758I14.3, RPL23AP38, APOC1P1, FIMP1, CRH, CIMIP2A,
FSCN3, MED15P9, ATP6V1C2, PITX1, MMACHC, P2RX5-TAX1BP3, GS1-393G12.13, RSPH9, AL592183.1, CLUL1, CNTD1, RSPO2, DEGS2, RP1-190J20.2, FOXP3, GPR37L1, ZNF736P9Y, AP000568.2, AC009245.3, EIF5AL1, CCDC152, RP11-341N2.5, TFAP2A, DDTL, MTATP8P1,
CLDN10, EME1, POU5F1B, CTB-96E2.2, TVP23A, KLLN, RPL31P61, B3GNT4, GATC, RP11-468E2.2, CCZ1B, KCTD19, SLC19A1, RP11-804M7.1, RPL23AP61, HOXA13, SLC4A5, ATP12A, RNASEK-C17orf49, CXCL14, PABPC3, PCDHA5, XKR6, RP11-112J1.1, S100Z,
SNX6P1, RP5-928E24.4, FOXQ1, RLIMP2, C1orf56, HPGD, CELF4, RPL31P11, PSMC1P10, GRIN3B, AJAP1, NR1I3, EGFL8, UNC93A, LYPD4, LDLRAD2, RP11-315D16.2, HOXD13, CAPN12, RAD9A, ZBED2, RP11-724O16.1, GTF2IRD1P1, RPL21P134, DOC2A,
RPL37A, GGT6, EGFL6, CLEC1B, RPL10AP6, TMA16, GPR87, SYCE1L, NEUROD1, CATSPERH, AC133965.1, HOXD11, RPL17-C18orf32, MC5R, XCL1, MCMDC2, CTD-2192J16.22, DPPA3, SPDYA, NKAIN4, PDGFA, EIF2S2P5, P2RY11, SNX22, UBE2V1P5,
DPP10, PCMTD1P7, NUDT17, BRF2, PRAC1, RPL12P13, PAX6, GLCCI1, DLX5, GCC1, RASSF6, KIAA1210, RPS28, NEUROD2, TBCAP1, RP11-529J17.3, DMRT1, RPS23, CMTM7, SPAG8, RPS19, CASKIN1, RNF39, CPN1, RP11-274B21.1,
RPLP1, GSTA3, NOG, RPL34P18, RP11-335G20.7, RPL31P63, CST4, S100A14, AMZ2P1, PCDH11Y, DNM1P34, PAICSP7, RP11-38O23.4, NCR1, SNRPB2, RPS14, ACSBG1, PLD4, ARSG, NAP1L1P3, CTD-2062F14.2, GATA3, PRICKLE4, SLC24A2, PFDN4,
HSH2D, ST13P12, SST, CLDN22, RP11-603J24.9, RPS3, GPR62, DEFA6, RPL36A, DLX6, AL928654.7, CENPW, RPS6P22, PHYKPL, PABPC4L, PROSER2, NECTIN4, AC010733.5, TMEM92, EPSTI1, RP11-484L7.1, TFB1M, FAM181B, CABP7, RPS27A,
MAGEA3, OXGR1, ANKS1B, OR7E35P, MARVELD2, AICDA, NPB, RPS2P7, SREK1IP1, CTD-2528L19.4, XAGE2, KCNMB3, TMEM229A, CTSE, PCMTD1P2, CETN3, PRSS16, RIMS2, BLACE, C1D, TNIP3, SUPT3H, DAQB-143M3.10, CCN6, NLRP8,
RP1-292B18.1, HMGB1P5, TNFSF15, PLAC8, EIF2S2P3, CCNI2, BEX5, LRRC75A, TBCA, KCNH8, KCNK12, CTC-479C5.12, SETD6, BRD7P2, RPL38, LSM8, RPSAP48, TREH, KRT26, SRSF12, DLX3, RPA3, SNRPF, RP11-510I21.1, RPL3P4,
PPP2R5E, RP11-561B11.2, RPL31, PTCD1, IL18BP, AGBL5, PRR27, EEF1A1P25, RPS3AP46, HYPK, CYB5A, GGACT, TMA7, SMLR1, KAAG1, AC005795.1, FGF23, CNNM2, DRC12, ZKSCAN3, CYRIB, NSA2, IER3IP1, RPL34, RP11-329N22.2
